# CUTA

Organism: Homo sapiens
Source: Harmonizome dataset Pathway Commons Protein-Protein Interactions
Set type: interacting protein
Association: protein-protein associations from low-throughput or high-throughput protein-protein interaction data
Measurement: association by data aggregation

cutA divalent cation tolerance homolog (E. coli).  (NCBI Entrez Gene Database, 51596)

Genes (90):
- ABCC3 (ATP binding cassette subfamily C member 3)
- ABHD16A (abhydrolase domain containing 16A, phospholipase)
- ACER3 (alkaline ceramidase 3)
- ACO2 (aconitase 2)
- ACTG1 (actin gamma 1)
- ACTG2 (actin gamma 2, smooth muscle)
- AGR2 (anterior gradient 2, protein disulphide isomerase family member)
- AIFM1 (apoptosis inducing factor mitochondria associated 1)
- ALDOA (aldolase, fructose-bisphosphate A)
- ANXA2 (annexin A2)
- ANXA6 (annexin A6)
- APRT (adenine phosphoribosyltransferase)
- ARAF (A-Raf proto-oncogene, serine/threonine kinase)
- ASS1 (argininosuccinate synthase 1)
- CAB39L (calcium binding protein 39 like)
- CAPN5 (calpain 5)
- CDK19 (cyclin dependent kinase 19)
- CHRAC1 (chromatin accessibility complex subunit 1)
- CKAP4 (cytoskeleton associated protein 4)
- CKB (creatine kinase B)
- CLIC1 (CLIC family member 1)
- COPA (coat protein complex I subunit alpha)
- CTSB (cathepsin B)
- DDX47 (DEAD-box helicase 47)
- DES (desmin)
- EEF1G (eukaryotic translation elongation factor 1 gamma)
- EEF2 (eukaryotic translation elongation factor 2)
- EIF2A (eukaryotic translation initiation factor 2A)
- ELP6 (elongator acetyltransferase complex subunit 6)
- EXOC3 (exocyst complex component 3)
- FBXO32 (F-box protein 32)
- FCGBP (Fc gamma binding protein)
- FLNB (filamin B)
- FLNC (filamin C)
- GABARAP (GABA type A receptor-associated protein)
- GRB2 (growth factor receptor bound protein 2)
- GSTP1 (glutathione S-transferase pi 1)
- HNF4A (hepatocyte nuclear factor 4 alpha)
- HNRNPD (heterogeneous nuclear ribonucleoprotein D)
- HSD17B3 (hydroxysteroid 17-beta dehydrogenase 3)
- IGKC (immunoglobulin kappa constant)
- IL20RA (interleukin 20 receptor subunit alpha)
- LGALS4 (galectin 4)
- MAP2K6 (mitogen-activated protein kinase kinase 6)
- MAX (MYC associated transcriptional regulator X)
- MCC (MCC regulator of Wnt signaling pathway)
- MLH1 (mutL homolog 1)
- MTAP (methylthioadenosine phosphorylase)
- MUC2 (mucin 2, oligomeric mucus/gel-forming)
- MYC (MYC proto-oncogene, bHLH transcription factor)
- MYL6 (myosin light chain 6)
- NCF4 (neutrophil cytosolic factor 4)
- NDFIP2 (Nedd4 family interacting protein 2)
- NDRG1 (N-myc downstream regulated 1)
- NDUFS8 (NADH:ubiquinone oxidoreductase core subunit S8)
- NONO (non-POU domain containing octamer binding)
- NR4A1 (nuclear receptor subfamily 4 group A member 1)
- NT5C3B (5'-nucleotidase, cytosolic IIIB)
- PARP12 (poly(ADP-ribose) polymerase family member 12)
- PARVA (parvin alpha)
- PINX1 (PIN2 (TERF1) interacting telomerase inhibitor 1)
- PLPP2 (phospholipid phosphatase 2)
- PMS2 (PMS1 homolog 2, mismatch repair system component)
- PTGDS (prostaglandin D2 synthase)
- PTP4A2 (protein tyrosine phosphatase 4A2)
- PTPRH (protein tyrosine phosphatase receptor type H)
- RAD23B (RAD23 nucleotide excision repair protein B)
- RAPGEFL1 (Rap guanine nucleotide exchange factor like 1)
- RPS16 (ribosomal protein S16)
- RPS2 (ribosomal protein S2)
- RPS5 (ribosomal protein S5)
- RRBP1 (ribosome binding protein 1)
- SEC61A1 (SEC61 translocon subunit alpha 1)
- SELENBP1 (selenium binding protein 1)
- SERPINF1 (serpin family F member 1)
- SLC25A23 (solute carrier family 25 member 23)
- SPTAN1 (spectrin alpha, non-erythrocytic 1)
- SQSTM1 (sequestosome 1)
- STAP2 (signal transducing adaptor family member 2)
- TAF1 (TATA-box binding protein associated factor 1)
- TAGLN (transgelin)
- TMSB4X (thymosin beta 4 X-linked)
- TPRG1L (tumor protein p63 regulated 1 like)
- TRIM23 (tripartite motif containing 23)
- TXN2 (thioredoxin 2)
- UBC (ubiquitin C)
- VAMP8 (vesicle associated membrane protein 8)
- VHL (von Hippel-Lindau tumor suppressor)
- VPS51 (VPS51 subunit of GARP complex)
- ZER1 (zyg-11 related cell cycle regulator)

Link: http://www.ncbi.nlm.nih.gov/gene/51596
